Transcription factor: ISX (intestine specific homeobox)
Species: Homo sapiens
Database: ChEA3 tissue library, cervix
Content: genes co-expressed with the factor in samples of this tissue

Co-expressed genes (300):
AC004899.3 RP11-166B2.9 RP11-680G24.7 RP11-958N24.4 MRPS18CP4 AC017080.1 RP11-216F5.1 RP11-299H22.4 CLPTM1LP1 RP11-507F16.1 RP1-229K20.8 OR51B4 OR51I1 LCE1A CTD-2218G20.1 COX7BP1 SPINT3 CLRN2 MTCL1P1 SRGNP1 ADAMTS20 AC096553.5 LHX8 CST2 RPS21P1
OBP2B OR51B6 TPSP2 RP11-223J15.2 AKAP4 FXYD4 DDX3P2 DPRXP2 SGCZ RP11-2G1.3 BNIP5 KRTAP21-2 RGS21 C3orf36 EEF1DP6 KCNE4 AC079781.8 SOCS5P2 RP11-195F19.29 BAIAP3 AP000358.5 PRELID3BP5 RP11-430A19.2 DEFB119 OR10H1
RP11-248E9.1 RP11-123G9.1 ENSAP1 VIP UNC93B8 SUCLA2P2 RYR2 VN1R9P FKBP11 RP11-335E8.1 SNRPCP18 AC006548.19 AC000362.1 OR51J1 KLRC3 RP5-1003J2.4 RP11-85L21.5 RP11-572H4.1 RP11-1113L8.2 RP11-515E23.1 MTND3P7 RP11-269M20.2 RP11-30P21.2 RP11-958J22.2 AC073091.2
KRTAP4-2 RP11-585K6.2 AC018512.1 RP3-481F12.1 RPL30P6 IGHVII-26-2 GRAMD4P4 IGLV1-62 ARID3C MOS OR1X5P CACNG6 RP11-139F4.2 SLC9A3 KRT18P54 APOC3 GTF2IP8 RPS4XP23 OBP2A ATP5MC2P1 TMEM248P1 OR5J2 KRTAP5-5 RP11-277P12.6 SPATA31E3P
RPS4XP3 TRIM51FP CEACAM18 CTD-2323K18.3 RP11-1212A22.7 MMP17 STATH COL7A1 DCT TRAPPC13P1 RP11-597K23.1 OR1N2 SEZ6L2 CTD-3187F8.12 ALG1L11P OR13G1 PTCHD3P3 RP11-505O17.1 TFAP2B OR51Q1 OR6L2P SYTL4 CST4 RP1-62D2.4 VN1R104P
BMP6 IGLV3-17 CD68 NF1P11 RP11-702C7.1 DEFA8P RP11-456J20.1 TUBB4BP7 CTD-2526A2.5 MTCO3P38 IKBKB TXNRD3 RP11-466H18.1 ADAD1 FOLR1 PDHA2 OR4C5 NXPE2 KCNK12 ADCY7 HSFY1P1 MSLN MAPK15 MT4 RP11-328L11.1
AC000374.1 KLRC4 AC004057.1 DEPTOR MICOS10P3 RP11-74B21.1 BANF1P2 PLXNA3 REXO1L6P AGGF1P7 OR51I2 RP3-406C18.1 BLK IQCE RP13-210D15.8 RP11-432M8.13 TAAR6 APOOP3 RP11-445P17.6 FAM47B SSTR4 RP11-395M19.1 NPB GPR17 AP000859.4
DAZ4 DEFB117 DEFB128 E2F6P2 IGLVIV-64 NDUFA5P7 OR10K1 OR12D1 OR2Y1 OR7E85P RP11-12N13.2 RP11-483E23.3 SLC9B1P1 UBE2DNL RP11-407P15.2 RP11-583F24.3 TRIM64 OR4G1P OR4N5 SLC5A4 SPTLC1P4 LCE2B AC073869.2 ALDH7A1P1 AC068831.11
KRT20 TRGJP1 RP11-474L11.3 RP11-81M19.1 WWC3 OR2M5 MCRIP2P1 RP11-467M13.3 RP13-146A14.1 VENTXP5 OR5H15 KB-1183D5.16 OR1E1 MTCO3P24 OR2B2 ATXN3 REPS2 SLC6A5 AC092170.1 CLU NUS1P1 SCGB1D1 RP11-697E23.1 AIMP1P1 NF1P6
KIR2DS2 RP11-320J16.1 KRTAP10-3 OR13Z3P GNL2P1 CTD-3051L14.14 CYP4A43P DPH3P2 GAPDHP50 OR4A17P C3 CTD-2049O17.1 RP11-744J10.2 AC104698.2 SOX14 CHEK2P3 TRAV38-2DV8 RP4-725G10.4 WFDC10B JPH3 PSCA PRELID1P4 TACC1P1 NMNAT1P2 OR51T1
ZNF705B RP11-600G3.1 SLC5A10 STXBP5L ZNF75BP URAD RBM41 SPANXN2 OR2M3 SRSF1P1 OR2T3 KCND1 OR7E7P ANKMY1 RP1-106C24.1 TRBV8-2 OR5L2 RP1-215K18.4 RP5-905H7.7 MTND3P22 NEUROD4 CCL25 POF1B HIRAP1 H2AB1
ASPDH KRT12 OR52D1 CPLX2 KCNV2 RP11-483E23.2 CYP2A7P1 RP11-456A14.1 EARS2 RP11-280K24.6 MTCO1P39 UMODL1 GRIPAP1 OR8B2 RP11-17M15.4 RP11-44K6.5 CTD-2007F2.1 RPL21P75 TRIM42 C13orf42 TRBV25OR9-2 AC007389.2 EPPIN-WFDC6 TRBV5-8 RP11-179D22.1
